Factor: ZNF202 (zinc finger protein 202)
Species: Homo sapiens
Database: ChIP-Atlas target genes
Method: ChIP-seq peaks within 1 kb of the transcription start site, averaged over public experiments; at most 1,000 genes are listed

Genes ranked by mean peak score (104):
FAM168A PLCL2 ZNF358 TTC1 SEC62 COL6A1 ULBP1 NECTIN2 CYP4F11 ETS2 TEX19 TET2 ACTN2 HDDC2 ZNF280D ACYP2 PDE7A EZR TNFRSF11A ZDHHC17 BAIAP2L1 HAPLN4 BRINP3 WTIP EBF1
ODAD2 MDGA1 TDRD12 MTO1 HEXB ZNF71 USP44 CHSY3 PPP1R3D FAM217B LOC112694756 SNX18 ZNF233 UBE2QL1 BBX TRIM44 SCN1B SECISBP2L TRIM15 RND1 SLK POU4F1 CNPY1 SLC29A4 SPRING1
RNFT2 EBPL TUBA1C ATPAF1 SNX14 PHF11 TCF12 FBXL5 C17orf58 SLC18B1 PRKAG2 GLO1 RAI14 GDF11 ATN1 DNAH14 GET4 ATXN7L2 KRI1 MESP2 CD300A SPACA6 RHBDD1 ARFGEF2 TMEM229A
FAM184B RAB7B ODF2L CSRNP2 MED21 GAGE2C GAGE2B GAGE2A APCDD1 ABCA5 SPAG6 UBE2I SUMO3 IL1R2 GSC ASPHD1 PRKD1 RGCC EBI3 ZNF260 ZNF773 TTC33 MEIS3 PRRT4 FBLN7
RHPN2 KREMEN1 H3C6 PLP1
